Organism: Saccharomyces cerevisiae
Source: YeastCyc, ConsensusPathDB

Genes (3):
- SLC1 (1-acylglycerol-3-phosphate O-acyltransferase SLC1)
- GPT2 (bifunctional glycerol-3-phosphate/glycerone-phosphate O-acyltransferase GPT2)
- SCT1 (bifunctional glycerol-3-phosphate/glycerone-phosphate O-acyltransferase SCT1)

Pathway: phosphatidate biosynthesis I (the dihydroxyacetone pathway)
